Organism: Xenopus laevis
Source: Gene Ontology annotations
Aspect: biological process
Evidence codes: IEA electronic annotation; IMP mutant phenotype; ISS sequence or structural similarity; NAS non-traceable author statement

Genes annotated directly (5):
- mcidas.L (multiciliate differentiation and DNA synthesis associated cell cycle protein L homeolog): acts upstream of or within positive effect, NAS PMID:24048590
- notch1.L (notch 1 receptor L homeolog): acts upstream of or within negative effect, NAS PMID:24048590
- ppp2r2d.S (protein phosphatase 2 regulatory subunit B, delta S homeolog): acts upstream of or within, IMP PMID:19696736
- ube2s.L (ubiquitin conjugating enzyme E2 S L homeolog): acts upstream of or within, ISS; IEA
- ube2s.S (ubiquitin conjugating enzyme E2 S S homeolog): acts upstream of or within, ISS; IEA

Genes annotated directly: acts upstream of or within, ISS (5):
- chmp2a.L (charged multivesicular body protein 2A L homeolog)
- chmp4b.L (charged multivesicular body protein 4B L homeolog)
- chmp7.L (charged multivesicular body protein 7 L homeolog)
- spast.S (spastin S homeolog)
- ube2c.L (ubiquitin conjugating enzyme E2 C L homeolog)

GO term: exit from mitosis
The cell cycle transition where a cell leaves M phase and enters a new G1 phase. M phase is the part of the mitotic cell cycle during which mitosis and cytokinesis take place.
Identifier: GO:0010458
Synonyms: exit from mitotic division; mitotic exit
Parent terms: is a mitotic cell cycle phase transition; part of mitotic nuclear division
